Organism: Mus musculus
Source: Gene Ontology annotations
Aspect: cellular component
Evidence codes: IBA biological aspect of ancestor; IDA direct assay; IEA electronic annotation; ISO sequence orthology; ISS sequence or structural similarity

Genes annotated directly (16):
- Cnga3 (cyclic nucleotide gated channel alpha 3): located in, ISO
- Lgals3 (lectin, galactose binding, soluble 3): located in, IDA PMID:20826656
- Tmem50a (transmembrane protein 50A): located in, IDA PMID:18541381
- Mapt (microtubule-associated protein tau): located in, IDA (part of oligodendrocyte) PMID:11826099
- Crb1 (crumbs family member 1, photoreceptor morphogenesis associated): located in, IDA PMID:129154
- Slc4a8 (solute carrier family 4 (anion exchanger), member 8): located in, ISO; IEA
- Fyn (Fyn proto-oncogene, Src family tyrosine kinase): located in, IDA (part of oligodendrocyte) PMID:11826099
- Glul (glutamate-ammonia ligase): located in, IDA (part of Mueller cell) PMID:23386608
- Slc1a1 (solute carrier family 1 (neuronal/epithelial high affinity glutamate transporter, system Xag), member 1): located in, ISO
- Abca7 (ATP-binding cassette, sub-family A member 7): located in, IDA PMID:27472885
- Cntf (ciliary neurotrophic factor): is active in, IBA | located in, ISO
- Itgb1 (integrin beta 1 (fibronectin receptor beta)): located in, ISO
- Sirt2 (sirtuin 2): located in, ISS; ISO
- Scn7a (sodium channel, voltage-gated, type VII, alpha): located in, IDA (part of subfornical organ) PMID:16223844
- Gfap (glial fibrillary acidic protein): located in, IDA PMID:20531390
- Fmr1 (fragile X messenger ribonucleoprotein 1): located in, ISS; ISO

Further genes annotated to more specific terms (28):
Adcy10, Adgrg1, Akr1b1, App, Aqp4, Atp1b2, Clcn2, Dmd, Eif2s1, Ezr, Gjb2, Grm2, Grm3, Grm5, Hepacam, Kcnj10, Kcnk2, Mlc1, Mt3, Nfasc, Pink1, Slc12a2, Slc17a8, Slc1a2, Slc2a13,
Slc7a11, Syt4, Tslp

GO term: glial cell projection
A prolongation or process extending from a glial cell.
Identifier: GO:0097386
Parent terms: is a plasma membrane bounded cell projection
Child terms with annotated genes: astrocyte projection (27); Schwann cell microvillus (3); terminal loop (1)
